Transcription factor: TGIF2LX (TGFB induced factor homeobox 2 like X-linked)
Species: Homo sapiens
Database: ChEA3 tissue library, skin
Content: genes co-expressed with the factor in samples of this tissue

Co-expressed genes (300):
RBMY1B H2AC1 H2BC1 MAGEA8 RARRES2P10 LUZP4 VCY VCY1B XAGE3 RP11-276H19.4 RP11-167P23.2 MAGEB1 OR4A16 TP53TG3GP SSX2 PRSS38 ZYG11AP1 DUX4L35 NXF2 SPATA31D1 OR4A11P C2orf69P2 RP11-405P11.1 RP11-131J4.12 SSX1
RPSAP34 RP11-244B22.7 RP11-72M10.2 COX6CP2 RP11-402P6.15 SERPINA5 RP11-1137G4.4 RP11-395E19.4 PIN1P1 AGGF1P6 RP11-325K19.2 RP11-12D5.6 BMX RLBP1 TRIM48 MAGEB2 TEX19 PRY2 TEX13B RP5-903E17.2 CPXCR1 FGFR3P5 NGFR RBMXL3 SERPINA3
SAGE1 RP11-21I4.3 RP11-1137G4.5 RP11-395B20.2 PRY AC103563.2 OR4A12P RFPL4B MAGEC2 IGHVII-44-2 CT45A10 AC103563.3 RBMY1A3P OR7E101P PWWP2AP1 CYP4F32P NAA11 FAM133A RARRES2P5 PCLO OR2AT2P PAGE5 SSX6P SPATA31A1 MAGEA6
TGIF2LY RBMY2EP FRG2DP GBA3 XRCC6 GPR158 CT55 SMIM45 CYCSP6 HPRT1P1 IGHV3-37 PMP2 UQCRHP4 MAGEA12 PTCRA RP11-163O19.10 RP11-402P6.9 RP11-388K12.3 CSAG1 AC009541.1 MRPL45P1 HOMER2P1 DUXAP8 DPPA2P3 HNRNPA1P46
RP11-218E15.1 SYT14P1 ANKRD30BP1 MGAT2P1 LLPAC-136A2.1 VENTXP3 RBMY2QP RP11-167P23.4 KRT19P6 MAGEC1 AC012512.1 RP11-408E5.4 ZNF648 CT83 SSX9P LYZL1 HNRNPDLP3 RP11-80F22.8 PRAME AK4P3 AB019438.66 B3GALNT2P1 RARRES2P7 FILIP1 RP11-47G4.1
RP11-299H22.4 SIAH1P1 FRG2JP CFHR4 RP11-655G22.2 MAT1A RP11-543P15.1 IGKV1OR9-2 ST13 TEKT5 RP11-197B12.1 CACNA2D4 METTL15P3 OR4X7P SIGLEC22P ITGB3 COX7B2 MMP8 RP11-411G2.1 RPL10L FMO7P AC015922.5 AHCYP8 COL9A3 RP11-340M11.1
RARRES2P2 EEIG2 RP11-740C1.2 AP000350.7 RP11-374I15.1 SCML2P1 DESI1 RP11-173M1.5 FOXR2 RP1-142F18.2 DEFB117 GJB1 GFOD1 RP11-382F24.1 VDAC1P10 RNF17 CYCSP17 MKRN4P MAGEA10 PRPF19P1 WDR3 OR2BH1P GTSF1 ITLN1 RP11-146D12.6
RP11-327I22.3 MEIOSIN ITIH6 RP13-16H11.9 RP11-435I10.3 RP11-353J17.3 UCN2 CHST11 TEX11 MRGPRX4 RP11-775A1.2 OPRD1 UGT2B7 BCAS3 TFDP3 CT47A1 SCML2P2 TAFA3 RP1-106C24.1 TRIM51CP ZNF697 ADCY1 MELTF SORT1 SPRING1
ZNF676 KLRC2 UGT2B26P WDR82P1 RP11-20I6.1 ZP3RP HNRNPA1P31 PFKFB4 DKKL1P1 RAC1P9 LYPD8 FSTL5 GPBAR1 IGHV1-45 BEND3P2 CCT8L2 NPPC C2orf72 ADGRE1 RP11-506K19.1 MBL2 SOFU1 DPY19L1 RNF148 PAGE1
CIR1P2 SSX8P RP13-644M16.5 C22orf46P CA8 CPN1 WDR46 DDO ZEB2P1 RP11-726G23.3 PASD1 RP11-288C17.1 MEIOB RP11-46I1.2 PPFIA1 HNRNPDLP1 GLUD2 AC016991.1 ZIM2 SLC25A24P2 CT45A8 POLR3H RBMY1F TUBA3C CDRT15P10
HSD3BP3 FRG1FP SNU13 IMMP2L RP11-644F5.12 RP11-599J14.2 AC009491.2 NAGA AP000351.13 RPL26P20 VDAC1 OR4A17P PTMAP6 POLR2F RP13-77O11.8 SSX15P ATP6V0A4 TOMM70 ZNF728 C3orf85 ANKS1A FADD HAUS6P2 PLCG2 RPL38P4
GATA4 PPP4R3C MAGEA11 IGHVII-33-1 ADGRG6 IGHV3-33-2 CT45A5 DNASE2B SNX18P14 AC008265.2 TBX22 PTTG1IP RP11-392C20.1 DGKG SSX4 SSX4B SLC25A13 RPSAP33 HSPA4 H4C10P ASB9 CTNNB1 PRPF38AP2 PRDM7 ST6GAL1
